# MYRF (myelin regulatory factor)

Organism: Homo sapiens
Source: ChEA3 tissue library, adipose
Content: genes co-expressed with the factor in samples of this tissue

Co-expressed genes (300):
ANXA8L1, LRRN4, CARNS1, KNDC1, ASTN1, CGN, MSLN, ANXA8, KLK11, SMPD3, ALOX15, EPCIP, BICDL1, EZR, SMTNL2, WT1, SLC28A3, EPS8L1, BCHE, BNC1, DRC11, VIPR2, CRB2, CGNL1, UPK1B,
CLDN1, CFB, ALDH1A2, TCEAL2, FAM153B, TGM1, ITLN2, FAM110C, CXADR, RPRM, HSD17B6, DISP1, SYT4, SERTM1, RAET1E, TCEAL6, KLK8, SCEL, KLK7, RSPO1, GATA5, RP11-652G5.2, SLC39A8, MMP24, MAPK15,
TMEM255A, PKHD1L1, DAPK1, GALNT9, GOLGA2P7, CFI, UPK3B, CCT7P2, CDH3, ILDR2, CA11, MYO5B, ADGRG6, COL6A4P2, MUC16, FAM153A, LYPD6, OGN, PHYHIP, TMEM151A, CYP2J2, DPYS, ADGRD1, KCNA4, NXPH2,
C3, ANGPTL7, PCDH20, SLPI, DSC3, MCTP2, MST1, LSAMP, CBLN2, C19orf33, INMT, KLK5, IL18, BCO2, RP11-96K14.1, FAM153CP, KRT8, DDX25, CBLN4, KCNH5, RARRES1, NELL2, CCL21, DLG2, PTN,
ITLN1, PRG4, ATP5MC1P5, KCTD8, FRAS1, FLRT2, OSR1, LRP2, IL20, CLDN15, HOOK1, KLK12, ENTREP2, SGPP2, IGSF9, GRB7, ISL1, REEP1, MET, KCNT2, DNAJC22, MST1R, PTPRZ1, RASSF7, NPNT,
GAS1, EFNB3, PIP5K1B, UBXN10, ARFGEF3, VTN, RIPK4, WNT10A, PAGE4, GATA6, NHERF4, ITGB8, LMNTD2, RAB40A, ODAD2, TNFSF14, AADACL2, CDCA7L, FLRT3, TMEM98, KCNK5, RHPN2, SBSPON, HNRNPA1P11, NSG1,
C4A, GRAMD1C, SNCAIP, SALL2, SGO2, FHIP1A, CMAHP, TMOD1, HHIP, AC090954.5, NEU4, SUCO, PTPRQ, NR2F1, IGHG4, ZBTB7C, CDON, WWC1, CCDC85C, TIMD4, BEX2, PROCR, DNALI1, RYR2, SPTBN2,
TOB1, ATP7B, SLC4A4, FGF1, AC025335.1, ROBO3, TM4SF1, C1QL1, PWWP3B, MTUS2, GAL3ST2, TSPOAP1, MISP, RIMBP2, OBSCN, PITPNM3, TNK1, SORBS2, EVPL, MSLNL, BCAS1, KRT18, OR4N2, NPHS1, HEG1,
SUSD5, RHOU, ATP11A, HPR, MEIS1, SLAIN1, EMB, RAB17, LY6H, PRPH, MGARP, KCNN3, C4BPA, CFC1, CRISPLD1, GATA4, NHSL3, ACSM3, CACNG4, SARM1, PROX1, TFF3, TSPYL2, RPL21P75, NEO1,
C4B_2, PLB1, TGFB3, WNT2B, MATCAP2, NELL1, IGFBP1, ATP1A1, CFC1B, RP11-466H18.1, PABPC1L, PHLPP2, RP11-1J11.1, CES5AP1, KCTD14, MFSD2A, ARNT2, JCHAIN, IFT140, OTC, CSDC2, MAPK6P2, AOX1, TMOD2, SLC6A3,
NOL8P1, PRR15, FRMD4B, RORC, CLEC4M, FAR2P2, CCDC120, MINDY4, ASPHD1, PTGIS, CNTN4, GJA1, P4HTM, C1RL, NEBL, RP11-598O12.1, GOLGA2P10, PDPN, SLC25A29, CLIC5, SEMA3B, PEX5L, LONRF2, ASIC2, DSCAML1,
CELSR2, GPRIN2, CHST4, SACK1H, AP1G2, LRRC1, SYT9, DPP10, PLXNB1, EDARADD, SULF1, ADAMTS3, DLG3, FBXO2, ART4, TMX4, BAIAP2, SULF2, STAB2, BMP3, ARAP2, BBS12, LXN, RSPH1, NRG4
